# neuroblast (sensu Vertebrata)

Organism: Danio rerio
Source: Alliance of Genome Resources curated wild-type expression
Aspect: zebrafish anatomy

Genes expressed here (4):
- fbxw7 (F-box and WD repeat domain containing 7): (Pharyngula:Prim-5, RNA in situ) PMID:22554084
- gfap (glial fibrillary acidic protein): (Pharyngula:Prim-5, RNA in situ) PMID:30358936
- her4.1 (hairy-related 4, tandem duplicate 1): (Pharyngula:Prim-5, RNA in situ) PMID:19035353; (Hatching:Long-pec, RNA in situ) PMID:19035353
- hmx3a (H6 family homeobox 3a): (Pharyngula:Prim-5, RNA in situ) PMID:33077489

Further genes annotated to more specific terms (17):
- mlc1 (modulator of VRAC current 1)
- sox11a (SRY-box transcription factor 11a)
- slc1a3a (solute carrier family 1 member 3a)
- cadm3 (cell adhesion molecule 3)
- kif11 (kinesin family member 11)
- hes1 (hes family bHLH transcription factor 1)
- cxcl12a (C-X-C motif chemokine ligand 12a)
- hepacama (hepatic and glial cell adhesion molecule a)
- cxcr4a (C-X-C motif chemokine receptor 4a)
- sox11b (SRY-box transcription factor 11b)
- cyp19a1b (cytochrome P450 family 19 subfamily A member 1b)
- glula (glutamate-ammonia ligase (glutamine synthase) a)
- mir9-6 (microRNA 9-6)
- park7 (parkinson protein 7)
- id1 (inhibitor of DNA binding 1, HLH protein)
- crbn (cereblon)
- lrp2a (low density lipoprotein receptor-related protein 2a)

Identifier: ZFA:0009168
Parent terms: is a neuroblast
Child terms with annotated genes: radial glial cell (18)
